Organism: Homo sapiens
Source: Enrichr library Rare Diseases AutoRIF Gene Lists
Set type: genes associated with a disease
Resource: https://amp.pharm.mssm.edu/geneshot/

Genes (68):
- CCR5 (C-C motif chemokine receptor 5)
- CD28 (CD28 molecule)
- CD14 (CD14 molecule)
- UCHL1 (ubiquitin C-terminal hydrolase L1)
- HLA-DPA1 (major histocompatibility complex, class II, DP alpha 1)
- CTLA4 (cytotoxic T-lymphocyte associated protein 4)
- HLA-DRB5 (major histocompatibility complex, class II, DR beta 5)
- CD40 (CD40 molecule)
- PDCD1 (programmed cell death 1)
- CTRL (chymotrypsin like)
- RHO (rhodopsin)
- APCS (amyloid P component, serum)
- HLA-DRB4 (major histocompatibility complex, class II, DR beta 4)
- PLXNA4 (plexin A4)
- ARC (activity regulated cytoskeleton associated protein)
- IL2RA (interleukin 2 receptor subunit alpha)
- EPCAM (epithelial cell adhesion molecule)
- FAS (Fas cell surface death receptor)
- FGF2 (fibroblast growth factor 2)
- C3 (complement C3)
- IL10 (interleukin 10)
- BTNL2 (butyrophilin like 2)
- CBL (Cbl proto-oncogene)
- KL (klotho)
- IL6 (interleukin 6)
- HLA-DPB1 (major histocompatibility complex, class II, DP beta 1)
- CD86 (CD86 molecule)
- CASP3 (caspase 3)
- FAH (fumarylacetoacetate hydrolase)
- HP (haptoglobin)
- NIN (ninein)
- IL9 (interleukin 9)
- POMC (proopiomelanocortin)
- HLA-DRB3 (major histocompatibility complex, class II, DR beta 3)
- GCLM (glutamate-cysteine ligase modifier subunit)
- HMOX1 (heme oxygenase 1)
- NAT2 (N-acetyltransferase 2)
- APC (APC regulator of Wnt signaling pathway)
- MEST (mesoderm specific transcript)
- TG (thyroglobulin)
- ACE (angiotensin I converting enzyme)
- TNF (tumor necrosis factor)
- TOX (thymocyte selection associated high mobility group box)
- TNR (tenascin R)
- JAK2 (Janus kinase 2)
- CTSK (cathepsin K)
- MAL (mal, T cell differentiation protein (MAL blood group))
- CD44 (CD44 molecule (IN blood group))
- UST (uronyl 2-sulfotransferase)
- CD80 (CD80 molecule)
- MIF (macrophage migration inhibitory factor)
- MUC1 (mucin 1, cell surface associated)
- GCLC (glutamate-cysteine ligase catalytic subunit)
- ITCH (itchy E3 ubiquitin protein ligase)
- HLA-DRB1 (major histocompatibility complex, class II, DR beta 1)
- CD4 (CD4 molecule)
- GBA1 (glucosylceramidase beta 1)
- NGF (nerve growth factor)
- FOXP3 (forkhead box P3)
- HLA-DQB1 (major histocompatibility complex, class II, DQ beta 1)
- TGFB1 (transforming growth factor beta 1)
- ANXA2 (annexin A2)
- ALK (ALK receptor tyrosine kinase)
- NTS (neurotensin)
- IL18 (interleukin 18)
- CA2 (carbonic anhydrase 2)
- ICAM1 (intercellular adhesion molecule 1)
- CASP1 (caspase 1)

Gene set: Chronic berylliosis
